# M2 macrophage, Brain

Organism: Mus musculus
Source: CellMarker 2.0
Tissue: Brain
Condition: normal

Marker genes (3):
- Arg1 (arginase, liver): experiment (PMID 30471926)
- arginase-1: experiment (PMID 31996236)
- Cd163 (CD163 antigen): experiment (PMID 31996236)

Cell Ontology: CL:0000890
Papers: Single-Cell RNA Sequencing of Microglia throughout the Mouse Lifespan and in the Injured Brain Reveals Complex Cell-State Changes. Immunity 2019 (PMID 30471926) | Disruption of Midkine gene reduces traumatic brain injury through the modulation of neuroinflammation. Journal of neuroinflammation 2020 (PMID 31996236)
